# Cul4A-RING E3 ubiquitin ligase complex

Organism: Dictyostelium discoideum
Source: Gene Ontology annotations
Aspect: cellular component
Evidence codes: IBA biological aspect of ancestor

A ubiquitin ligase complex in which a cullin from the Cul4A subfamily and a RING domain protein form the catalytic core; substrate specificity is conferred by an adaptor protein.

Genes annotated directly (1):
- ercc8 (DNA excision repair protein 8): part of, IBA

Identifier: GO:0031464
Synonyms: CDL4 complex; CRL4 complex; cullin-RING ligase 4A; DCX complex
Parent terms: is a Cul4-RING E3 ubiquitin ligase complex
